Organism: Homo sapiens
Source: Enrichr library Azimuth 2023
Set type: marker genes of a cell type
Resource: https://azimuth.hubmapconsortium.org/

Genes (9):
AZGP1, BIK, CRYM, HES6, IRAG2, KHDRBS1, KIT, RASSF6, ZNF428

Set: Lung V2 (HLCA)-ann Finest level-Tuft
